Organism: Mus musculus
Source: Mouse Genome Informatics, Mammalian Phenotype annotations of single-gene genotypes

Genes whose perturbation gives this phenotype (11):
- Smoc1 (SPARC related modular calcium binding 1): Smoc1<tm1a(EUCOMM)Wtsi>/Smoc1<tm1a(EUCOMM)Wtsi> PMID:21750680
- Ndst1 (N-deacetylase/N-sulfotransferase (heparan glucosaminyl) 1): Ndst1<tm1.1Grob>/Ndst1<tm1.1Grob> PMID:16020517
- Ltbp3 (latent transforming growth factor beta binding protein 3): Ltbp3<blfc>/Ltbp3<blfc>
- Myo10 (myosin X): Myo10<m1J>/Myo10<m1J>
- Glce (glucuronyl C5-epimerase): Glce<tm1Jpli>/Glce<tm1Jpli> PMID:12788935
- Jag1 (jagged 1): Jag1<tm1Grid>/Jag1<+> PMID:10196361
- Cited2 (Cbp/p300-interacting transactivator, with Glu/Asp-rich carboxy-terminal domain, 2): Cited2<tm1Ycy>/Cited2<tm1Ycy> PMID:12149478
- Cm: Cm/+ PMID:11259677
- Slc13a4 (solute carrier family 13 (sodium/sulfate symporters), member 4): Slc13a4<tm1a(EUCOMM)Wtsi>/Slc13a4<tm1a(EUCOMM)Wtsi> PMID:26292834
- Hs2st1 (heparan sulfate 2-O-sulfotransferase 1): Hs2st1<Gt(pGT1.8TM)ST125Nimr>/Hs2st1<Gt(pGT1.8TM)ST125Nimr> PMID:9637690
- Dsht: Dsht/Dsht<+>

Phenotype: iris coloboma
congenital defect of the iris in which some part of the structure is absent
Identifier: MP:0010714
Synonyms: coloboma iridis; coloboma of the iris
Parent terms: is a abnormal iris morphology; is a uveal coloboma
